# polyneuropathy due to drug

Organism: Rattus norvegicus
Source: Alliance of Genome Resources disease annotations
Evidence codes: IEA electronic annotation

Associated genes (3):
- Ercc4l1 (excision repair cross-complementing rodent repair deficiency, complementation group 4-like 1): implicated via orthology, IEA based on ERCC4 (Hsa)
- Ercc4 (ERCC excision repair 4, endonuclease catalytic subunit): implicated via orthology, IEA based on ERCC4 (Hsa)
- Ercc6 (ERCC excision repair 6, chromatin remodeling factor): implicated via orthology, IEA based on ERCC6 (Hsa)

Identifier: DOID:14184
Parent terms: is a inflammatory and toxic neuropathy
